Organism: Homo sapiens
Source: Enrichr library HuBMAP ASCT plus B augmented w RNAseq Coexpression
Set type: marker genes of a cell type
Resource: https://hubmapconsortium.github.io/ccf-asct-reporter/

Genes (98):
- TMC5 (transmembrane channel like 5)
- PLA2G4F (phospholipase A2 group IVF)
- OVOL1 (ovo like transcriptional repressor 1)
- MPZL3 (myelin protein zero like 3)
- PRR15L (proline rich 15 like)
- IL1RN (interleukin 1 receptor antagonist)
- GGT6 (gamma-glutamyltransferase 6)
- LCN2 (lipocalin 2)
- TMPRSS13 (transmembrane serine protease 13)
- POU2F3 (POU class 2 homeobox 3)
- DENND2D (DENN domain containing 2D)
- GRHL2 (grainyhead like transcription factor 2)
- S100A9 (S100 calcium binding protein A9)
- ASCL2 (achaete-scute family bHLH transcription factor 2)
- TTC22 (tetratricopeptide repeat domain 22)
- C9orf152 (chromosome 9 open reading frame 152)
- ANO9 (anoctamin 9)
- ANKRD22 (ankyrin repeat domain 22)
- FXYD3 (FXYD domain containing ion transport regulator 3)
- STXBP2 (syntaxin binding protein 2)
- FGD3 (FYVE, RhoGEF and PH domain containing 3)
- PROM2 (prominin 2)
- ARRDC1 (arrestin domain containing 1)
- APOBR (apolipoprotein B receptor)
- CLDN7 (claudin 7)
- HSH2D (hematopoietic SH2 domain containing)
- F11R (F11 receptor)
- AOC1 (amine oxidase copper containing 1)
- KCNQ1 (potassium voltage-gated channel subfamily Q member 1)
- RBM47 (RNA binding motif protein 47)
- BICDL2 (BICD family like cargo adaptor 2)
- ILDR1 (immunoglobulin like domain containing receptor 1)
- PRSS22 (serine protease 22)
- FBP1 (fructose-bisphosphatase 1)
- C1orf210 (chromosome 1 open reading frame 210)
- DENND1C (DENN domain containing 1C)
- TC2N (tandem C2 domains, nuclear)
- SH2D3A (SH2 domain containing 3A)
- ST14 (ST14 transmembrane serine protease matriptase)
- NOD2 (nucleotide binding oligomerization domain containing 2)
- SPINT2 (serine peptidase inhibitor, Kunitz type 2)
- RBBP8NL (RBBP8 N-terminal like)
- SYTL1 (synaptotagmin like 1)
- MFSD6L (major facilitator superfamily domain containing 6 like)
- TMPRSS4 (transmembrane serine protease 4)
- PTPN6 (protein tyrosine phosphatase non-receptor type 6)
- GALNT3 (polypeptide N-acetylgalactosaminyltransferase 3)
- SULT2B1 (sulfotransferase family 2B member 1)
- TRPM5 (transient receptor potential cation channel subfamily M member 5)
- ELF3 (E74 like ETS transcription factor 3)
- TJP3 (tight junction protein 3)
- MAPK13 (mitogen-activated protein kinase 13)
- GPR35 (G protein-coupled receptor 35)
- LLGL2 (LLGL scribble cell polarity complex component 2)
- PTK6 (protein tyrosine kinase 6)
- CAPN8 (calpain 8)
- TMEM184A (transmembrane protein 184A)
- SPINT1 (serine peptidase inhibitor, Kunitz type 1)
- PSD4 (pleckstrin and Sec7 domain containing 4)
- TMEM45B (transmembrane protein 45B)
- SYK (spleen associated tyrosine kinase)
- SMIM22 (small integral membrane protein 22)
- RAB25 (RAB25, member RAS oncogene family)
- PRRG4 (proline rich and Gla domain 4)
- ZG16B (zymogen granule protein 16B)
- CRB3 (crumbs cell polarity complex component 3)
- SLC37A1 (solute carrier family 37 member 1)
- CEACAM6 (CEA cell adhesion molecule 6)
- ALDH3B2 (aldehyde dehydrogenase 3 family member B2)
- NHERF4 (NHERF family PDZ scaffold protein 4)
- S100P (S100 calcium binding protein P)
- TMC4 (transmembrane channel like 4)
- ARHGAP27 (Rho GTPase activating protein 27)
- DEGS2 (delta 4-desaturase, sphingolipid 2)
- PLEKHG6 (pleckstrin homology and RhoGEF domain containing G6)
- EVPL (envoplakin)
- POF1B (POF1B actin binding protein)
- PRSS8 (serine protease 8)
- BSPRY (B-box and SPRY domain containing)
- KDF1 (keratinocyte differentiation factor 1)
- RNF223 (ring finger protein 223)
- RNF43 (ring finger protein 43)
- ELMO3 (engulfment and cell motility 3)
- LRG1 (leucine rich alpha-2-glycoprotein 1)
- EPHA1 (EPH receptor A1)
- CDH1 (cadherin 1)
- KCNK6 (potassium two pore domain channel subfamily K member 6)
- CDC42BPG (CDC42 binding protein kinase gamma)
- SACK1E (scaffolding CK1 anchoring protein E)
- VAMP8 (vesicle associated membrane protein 8)
- FAM3D (FAM3 metabolism regulating signaling molecule D)
- SACK1F (scaffolding CK1 anchoring protein F)
- RAB11FIP1 (RAB11 family interacting protein 1)
- CDC50B (cell division cycle 50 P4-ATPase accessory subunit B)
- TFF3 (trefoil factor 3)
- MARVELD3 (MARVEL domain containing 3)
- ATP2C2 (ATPase secretory pathway Ca2+ transporting 2)
- SMIM5 (small integral membrane protein 5)

Gene list: Brush (id:78)
